Organism: Mus musculus
Source: Enrichr library Allen Brain Atlas
Set type: genes expressed above or below the brain average in a brain structure
Resource: http://www.brain-map.org/

Up-regulated or higher (301):
Ntn3, Shd, Grin3a, Ankrd34b, Slfnl1, Endod1, Poc1b, Slc6a11, Nsun4, Cldn11, Il4i1, Atp8b3, Ttpa, Kdm4c, Elavl2, Ccdc78, Btbd16, ZNF726, Teddm1a, Rad9b, Invs, Caprin2, Hmx3, Ebf3, Arsk,
Ces5a, Il9r, Micos10, Gpr151, Grp, Ankrd55, Pbk, Slc8a3, Ptpn11, Pigl, Acss2, Amtn, Mfng, Phex, Snapc2, Gprc5c, Cdhr4, Pitx2, Rnase9, Igdcc4, Kcnh8, Ugt2a2, Col16a1, Batf3, Tektl1,
Yars1, Bri3bp, Col11a1, Tmigd1, Lbr, Rab11a, Gjc3, Dusp12, Ppp1r3a, Clptm1l, Vwde, Vamp4, Cavin4, Cdc7, Hcn2, Zfp14, Gpr141, Nova1, Nap1l3, Slitrk6, Dop1a, Cldnd2, Atp2c2, St3gal6, Elf2,
Limk1, Gnrhr, Map4k2, Agxt2, Tcf7l2, Foxj1, Otop3, C17ORF98, Ucn, Plekhg1, Stard9, Aldoc, Hcrtr2, Krt32, TAS2R10, Or2ag1, Ankrd24, Ribc1, Zswim5, Sema5b, Htr2c, Lrrcc1, Ccdc182, Fam89a, Pth2r,
Mog, Camsap3, Pign, Map2k6, Crebzf, Gys2, Rcn2, Rfx7, Icmt, Tph1, Apoc4, Pld5, Hdac11, Rwdd3, Cdhr2, Rgs10, Odad2, Ttll10, Lypd6b, Igf2, Tgfbr1, Mobp, Tmem45b, FAM127C, Tmem212,
Dgkq, Glra3, Naga, Nenf, Tubgcp3, Wdr38, Ffar3, Cd83, Lbh, Asl, Npas1, Arhgap19, Mtmr2, Hsd17b6, Opalin, Stag3, Adgrv1, Taar5, Mrgprf, Ngb, Tmprss12, Plekhh1, Cdc6, Pole, Shcbp1,
Csrp1, Ppp1r42, Oprl1, Irf6, Tspan2, Sema3f, Esrrb, Dpy19l4, Trpa1, Slc12a2, Or1j1, Baiap3, Lpin1, Cdca3, Kntc1, Mex3c, Stx5a, Unc45b, Gbp6, Ccr8, Tnc, Dpy19l2, Ush2a, Apoa1, Epha8,
Recql, Ang, Or2b11, Nid1, C1ORF189, Vamp1, Slc46a3, Tmem239, Sntg2, Dync2h1, Trpm1, Nefh, Diaph3, Bend6, Chrna4, ZNF502, C1ql2, Trim8, Pax3, Zfp580, Ikzf4, Vwa5b2, Or52b4, Thoc1, Tshb,
Carmil3, Zbtb6, Upk1a, Blvra, Grin2d, Slc39a14, Tktl2, Th, Rnaseh2b, Dmrt1, Ptgds, Iscu, Fbxl17, Epha1, Dnaaf4, Rnase10, Lrrc24, Ripk1, Prss21, Vwce, Camsap1, Airim, Zfp879, Pnliprp1, Cacna2d2,
UGT1A4, Hrh4, Awat2, Eml2, Ltbp3, Rpl24, Il33, Lancl3, Slc17a6, Susd5, Or52i2, Ankrd44, Ncapg2, Ttn, Qdpr, Rln3, Insc, Ticam1, Hjurp, Nell1, Septin4, Nrip2, Ddx4, Adss1, LOC730159,
Mettl15, Spin4, Crebl2, Rundc3b, H2aj, Mos, Aspa, Gjb3, Efhd1, Mboat1, Pnpla6, Neurl3, Bbs4, Cygb, Rhbdl2, Aldh5a1, Nr2e3, Cachd1, ZNF334, Or4k5, Vwa3a, Ece2, Bcl7a, Tm4sf20, Pabpc4l,
Hp, Hes3, Thada, Prmt7, Clu, Ppie, Notch3, Hsf2bp, Cstf2, Osbpl9, Wscd1, Exd1, Dsg4, Gdpd1, Rcan2, Dnajc27, Atm, B3gat3, Kirrel1, Or6f1, Cbln4, Tlr3, TMEM110-MUSTN1, Clvs2, Tas2r146-ps1,
Gad2

Down-regulated or lower (300):
Abhd2, Acadm, Acer1, Actn4, Adam19, Adamts15, Adamts6, Adat2, Adgrg3, Agbl1, Alg10, Alkbh4, Alpk2, Ap1ar, Apex2, Arid5a, Arpc2, Art5, Aste1, Astl, Atf6, Atp1b4, Auts2, Bag4, Batf2,
Bbs1, Bcl2a1a, Bcorl1, Bicc1, Birc5, Boc, Bola1, Btg4, C1ORF146, C1ORF228, C1ORF74, Ca1, Ca5b, Calhm6, Capza3, Cpb2, Catsper1, Ccdc42, Ccdc80, Ccdc83, Ccdc86, Ccl4, Ccr6, Cd163, Cd209a,
Cdc73, Cdrt4, Ceacam20, Cebpe, Cela2a, Cep152, Cftr, Chmp2b, Chrm4, Cisd3, Clec1a, Clybl, Cntd1, Col20a1, Cpa5, Cpne2, Cpsf4l, Ctdspl, Cyb561d1, Cyb5rl, Cyp24a1, Daxx, Dcaf15, Ddah2, Ddit4l,
Derl3, Dhrs7, Dhrs9, Dhx29, Dhx40, Dnai2, Dnaja4, Dnase1l1, Dtl, Eif1ad, Elf3, Engase, Ephx1, Eps8l1, Esr2, Ess2, Etv5, F11r, F7, Fam170b, Fam98b, Fank1, Farp1, Fdxr, Fezf1,
Fhad1, Fosl2, Foxl1, Foxs1, Frem1, Furin, Gadd45g, Gc, Gbp5, Ggps1, Ghrh, Gpr6, Gpx1, Grik4, Gtf2h1, Gtf3c4, H13, H1f2, Hand1, Hbp1, Hdac9, Hipk3, HIST1H2BI, Hivep3, Hmgcl,
Homer3, Hoxc13, Hoxd4, Hpcal1, Hrh1, Ifne, Ift140, Igsf1, Il20ra, Il21r, Inmt, Jam2, Kctd21, Kctd6, KIAA0101, Klhl32, Kng1, Kpna7, Lancl2, Laptm4b, Larp1, Lhfpl1, Lhx6, Limd1, Lims1,
Lins1, Lipc, Lrit2, Lrrc58, Lrrc63, Lsm3, Ly6d, Manbal, Maoa, Mbd3l1, Mcrs1, Mfsd8, Midn, Mier2, Mier3, Mlec, MMP23B, Mrps23, Msh4, Msi1, Msln, Mtmr1, Mtmr9, Mucl3, Myorg,
Nab2, Nek6, Neurog2, Nhsl1, Nol4, Noxo1, Nsd1, Nuak1, Nudt16, Nuf2, Oas2, OR1L6, OR5J2, Orc5, Otol1, Otulinl, Pak2, Pak6, Parp14, Pax4, Pcdh8, Pcdhga2, Pcif1, Pcsk9, Pde6h,
Pggt1b, Phf21b, Pik3c2g, Pla2g2f, Pla2g4f, Plscr4, Polr2g, Ppef1, Ppfia2, Prkca, Prlhr, Prokr2, Prss16, Psen2, Psmd8, Ptger4, Ptpn1, Qrich2, Rabgap1l, Ralgps2, Rem2, Rgsl1, Rnf133, Rnf20, Rock1,
Romo1, Rpap1, Rpia, Rpl18a, Rpl3l, Rps13, Rrm2, Rtl3, Rtl4, S100a6, Satb2, Scn9a, Sdcbp2, Sdf2l1, Seh1l, Sertad2, Sh3bgrl, Slamf7, Slc30a4, Slc35d1, Slc44a5, Slc68a1, Lat2, Snta1, Snx8,
Son, Sox6, Sp110, Spata13, Spata16, Spry1, Srbd1, St6galnac6, Stard13, Stx11, Supt7l, Syt5, Tac2, Tbl1x, Tbx15, Tctn2, Tecta, Tekt1, Thop1, Tigd4, Tjp1, Tle4, Tlx2, Tm2d2, Tmem168,
Tmem215, Tmprss7, Tmtc1, Tnfaip2, Tor1a, Trim24, Triobp, Tsen34, Tusc2, Uba7, Usp53, Vasn, Vegfd, Vma22, Wdr46, Wdr76, Wls, Zbed3, Zbtb24, Zdhhc4, Zfp148, Zfp277, Zfp518a, Zmynd10, ZNF362

Set: liminal part of alar p1
